Set: HDQP1 BREAST TenPx41
Species: Homo sapiens
Database: Enrichr library CCLE Proteomics 2020
Set type: proteins with high abundance in a cell line or tissue by mass spectrometry
Resource: https://portals.broadinstitute.org/ccle

Genes (466):
AARS2, ABLIM2, ACAD9, ACADM, ACADVL, ACP2, ACSF2, ACTBL2, ACTN4, ADAMTSL4, ADCK5, ADD1, ADGRE2, ADGRF1, AEBP1, AFG3L2, AGPAT1, AIF1L, ALDH1A3, ALDH3B1, ALDH5A1, ALPG, ALPK1, ALPP, ANAPC1,
ANKIB1, ANO9, ANXA3, APBB1, ARHGAP39, ARHGEF5, ARL6IP6, ARSA, ATAD5, ATP11A, ATP8B2, ATXN7L2, AUH, B4GALNT2, BAIAP2, BCAM, BCKDHA, BCKDHB, BCKDK, BICDL2, BTBD9, BTN3A1, BTN3A2, BTN3A3, C1orf159,
C2CD5, C6orf132, C7orf25, C8orf82, CABLES1, CADM4, CAPZA2, CAPZB, CBR4, CBX7, CCDC137, CCDC141, CCL5, CCNYL1, CD14, CD86, CDA, CDC123, CDC50B, CDCA7L, CELSR1, CENPI, CEP72, CHDH, CHMP1B,
CHMP6, CKMT2, CLDN11, CLEC16A, CLIC5, CMAS, CMPK2, CNKSR1, CNNM3, CNNM4, CNTLN, COQ6, CORO2A, CPT2, CRACDL, CSNK1D, CSNK1E, CYB5B, CYBRD1, CYP1B1, DAPK1, DARS2, DDR1, DDX60, DDX60L,
DECR1, DENND5B, DGKK, DGLUCY, DGUOK, DHRS1, DHRS3, DHTKD1, DLG3, DNASE2, DNMT3A, DOCK6, DPYSL5, DSC2, ECH1, EFNB3, EHHADH, EPHA1, ERBIN, ERICH5, ESM1, ESYT2, F11R, F3, FAM135A,
FAM20B, FAM9C, FARS2, FBRSL1, FBXL19, FER1L4, FGD1, FIS1, FLNB, FOLR1, FUCA1, FYN, FYTTD1, GAA, GAS6, GATD3, GATM, GBA1, GCDH, GDE1, GOLGA7, GOLPH3, GPAA1, GPD2, GPNMB,
GPR39, GPRC5A, GPX7, GRAMD2B, GRHL2, GRN, GSTK1, GUSB, HEMK1, HIBADH, HLA-F, HMGN1, HOOK1, HOXC13, HPDL, HSD17B8, ICAM5, ICE1, ID1, IDUA, IGF1R, IGFBP3, IL10RB, IMMP1L, INSR,
INTS2, IP6K2, ITGA10, ITGB2, ITPRIPL2, IVD, JOSD1, KANK2, KAT5, KDF1, KDM2A, KDM2B, KEAP1, KIAA1549, KLHL42, KLK6, KLRG2, KMT2C, KPNA5, KRT72, KXD1, L1CAM, LAMB2, LAMB4, LAMP1,
LAMTOR2, LGALS3BP, LGALS9C, LLGL2, LMO7, LOXL4, LRATD2, LRFN4, LRP5, LRP6, LRRC1, LRTM3, LUZP1, LYPD3, MACROH2A2, MAFK, MAGEC1, MAN2B1, MARVELD3, MASP1, MBTD1, MBTPS1, MCOLN1, MEGF6, MEGF8,
MELK, MELTF, MFN2, MGP, MGST3, MILR1, MIMS1, MINDY2, MIOS, MPP3, MPP7, MPRIP, MTCH1, MTCP1, MTPAP, MTRF1, MUC1, MUC16, MUC4, MUL1, MX1, MXRA5, MYBPH, MYH14, NADK2,
NAGA, NAXD, NCF2, NCSTN, NDFIP2, NDUFAF8, NECTIN4, NHLRC3, NIPSNAP2, NIPSNAP3A, NIPSNAP3B, NLN, NME3, OBSL1, OLAH, OSBPL1A, OSTC, OXCT1, P4HTM, PADI1, PALM3, PANX1, PARS2, PCCA, PCCB,
PCDHB14, PCDHB8, PCNX3, PCP4, PCSK5, PDCD6, PDE8A, PDK2, PDP1, PDPR, PDS5B, PGRMC2, PHACTR3, PHF11, PHLDB2, PHLPP2, PHYHD1, PIGH, PIMREG, PKP2, PLEKHA7, PLSCR1, PLXNB1, PMF1, PNMA5,
PNPT1, POU4F1, PPL, PPOX, PPP1R12B, PPP1R15A, PPP1R3A, PPP1R3G, PPP3CC, PPP4R1, PRDM15, PRKCSH, PROM2, PROSER2, PRRG1, PRSS8, PRXL2A, PTGES, PTGIS, PTPN2, PTPN3, PTPRF, PTPRS, PXDN, PYROXD2,
RAB11B, RAB12, RAB20, RAB3A, RABL3, RALA, RAP2A, RAP2B, RARRES1, RASSF7, RBM4B, RCE1, RDH13, REEP2, REEP6, RELN, RGPD2, RHOT2, RIMS1, RNF13, RNMT, RTN4IP1, S100A14, SAA1, SACK1H,
SAMD12, SCAF1, SCG5, SCLT1, SCRIB, SDHA, SEH1L, SELENON, SEMA4D, SERPINI1, SH3BGRL2, SHQ1, SHROOM2, SHROOM3, SIAE, SIN3B, SLC1A6, SLC25A24, SLC25A52, SLC26A6, SLC29A2, SLC29A3, SLC37A3, SLC38A10, SLC39A11,
SLC44A2, SLC50A1, SLC9A1, SLC9D1, SLIT1, SLIT3, SORCS2, SPCS1, SPG7, SPOCK2, SPRYD4, SPTAN1, SPTBN1, SPTBN2, SPTBN4, SREBF1, SREBF2, SSH3, STARD3NL, STARD9, STEAP4, STON1, STRA6, STS, STXBP2,
SUCLA2, SUGCT, SUMF2, SUN1, TACSTD2, TAF3, TAP2, TAPBP, TAPBPL, TDRKH, TECR, THNSL1, TICRR, TIMM44, TJP3, TLCD4, TLNRD1, TLR3, TM7SF2, TMCC2, TMED1, TMEM106B, TMEM186, TMEM63A, TMLHE,
TMOD3, TMPPE, TNS4, TOGARAM1, TPD52L1, TRAF4, TRAPPC10, TSPAN6, TSPYL5, TTI1, TTYH3, TWSG1, TYK2, UBAC2, UNC45A, UNC93B1, UQCC3, UQCRC1, UQCRC2, UQCRFS1, USP6NL, VAMP8, VAPA, VGLL1, VSIG2,
VSIR, VSTM2L, VWDE, WDR24, WFDC2, WRN, ZBTB2, ZBTB33, ZDHHC3, ZFYVE28, ZNF121, ZNF383, ZNF536, ZNF561, ZNF592, ZNRF1
